# DDIT3 (DNA damage inducible transcript 3)

Organism: Homo sapiens
Source: ChEA3, ARCHS4 co-expression library
Content: the 300 genes whose expression follows the factor's most closely across public RNA-seq samples

Co-expressed genes (300):
HERPUD1, EIF1, SELENOK, TRIB3, BUD31, ATP6V0B, SLC3A2, PPP1R15A, IFRD1, OSER1, ZFAND2A, UBC, DNAJB9, HSPA5, DBI, SELENOS, SBDSP1, SERTAD1, CDK2AP2, BTG3, ZNF165, ATP6V1G1, ATF3, ATP6V1F, EIF1B,
NEU1, DUSP10, DNAJB11, SDF2L1, ASNSP1, CD63, ID2, HBP1, H3-3B, PAGE4, TVP23B, GTF2I, U2AF2, BLTP2, SBDS, SLC35B1, COX14, TMEM208, NACC1, COQ10B, TAOK2, NOP9, UBTF, UPP1, SCFD1,
KLF10, TMEM52B, TRAPPC2B, NINJ1, YIF1A, ARF3, GNB1, TIMM17A, HNRNPUL1, FTL, ATXN7L3, CDC42BPB, CYSTM1, HDGF, SEC61B, RSRC2, USP5, PRRC2A, ZC3H7B, ARL4A, ANP32A, FOS, PRR12, EIF4G1, EIF4EBP1,
IGHD1-1, IGHD1-14, IGHD1-20, IGHD1-26, IGHD1-7, IGHD1OR15-1A, IGHD1OR15-1B, IGHD2-21, IGHD4-11, IGHD4-17, IGHD4-23, IGHD4-4, IGHD4OR15-4A, IGHD4OR15-4B, IGHD5-12, IGHD5-18, IGHD5-24, IGHD5-5, IGHD5OR15-5A, IGHD5OR15-5B, IGHD6-13, IGHD6-19, IGHD6-25, IGHD6-6, IGHD7-27,
IGHVIII-22-2, TRBD1, TRDD1, TRDD2, TRDD3, NMTRS-TGA3-1, TRIM60P10Y, ELOCP4, MED10, P2RX4, MAP1LC3B, IGHD3OR15-3A, IGHD3OR15-3B, SELENOM, TSPY21P, ELOCP13, CDKN1A, KRTAP5-14P, HSD17B7, LMNB2, PRRC2B, YWHAEP2, PSPH, TUBB, HNRNPK,
MTA2, RGPD5, SARS1, TSPY16P, SREBF2, TGIF1, IGHD2OR15-2A, IGHD2OR15-2B, XAGE3, MTND3P3, GTF3C1, EFNA1, PLCG1, CTH, PRPF19, NELFB, HNRNPUL2, MED8, SQSTM1, UBA1, SERBP1, GLYR1, YWHAG, ATP6V0E1, ELOCP9,
CDY8P, GTF2B, LMNB1, CYP27B1, SAT1, WDR82, FBXL19, SLC25A33, FAM120A, KPNB1, PBX2, SRA1, BAG6, SSRP1, IPO5, MINK1, INTS1, MPRIP, MTND3P20, PRPF8, CCL3L3, SEPTIN9, DDX17, HNRNPL, ADD1,
VAPA, YPEL5, AP2B1, TMEM39A, KLF6, IPO7, TCF20, LSM14B, CLUH, NANS, UBB, DYNLL2, MYH9, PPP6R1, NFKBIA, SAP18, RNASEK, ANKRD52, YBX1, SRSF1, LAMTOR5, INCENP, CCRL2, CAPRIN1, GANAB,
PTPA, GCN1, CHAC1, TLN1, ILF3, PPP1R9B, MLLT1, BTBD2, TRAF7, TES, PLA2G4C, RCC2, ARHGAP35, TRIM28, TMEM116, CCNH, SBF1, EEF2, HNRNPAB, INTS6, UPF1, HNRNPU, TULP2, MARS1, DAZAP1,
ZNF512B, IGKV2D-36, OR52N4, CALM3, SNRNP70, HNRNPA3, SSR4, AKT1, CD83, ERVK3-1, FAM168B, DAB2IP, DAD1, ANXA5, CCAR2, NEURL4, LASP1, GADD45A, CATIP, PLK3, ANXA6, ORMDL2, CENPB, AMD1P4, RAD23B,
SPTAN1, DIABLO, DUSP1, RHEB, CHD3, GADD45B, CHD4, CIDECP1, SCRIB, MOGS, ACIN1, XPO1, ACTR2, OTUD6A, MYDGF, SMAGP, KMO, MRPL55, PRKCSH, DDB1, DGCR2, CSNK1G2, GCM1, NDUFA9, TNPO2,
PRKACA, SSR2, ACLY, CCDC59, ZMIZ2, ZNF664, ELOCP10, ELOCP34, OR7D2, DNAJB1, CARM1, STRN4, HIRA, MTA1, UBQLN4, USP9YP24, CHMP1B, SRRM2, NSD1, DNAJC3, ZNG1B, DNAJC5, TIMM17B, RHBG, IGHVII-67-1
